Gene list: Transformation Growth Factor (TGF) beta Receptor Signaling Pathway WP1367
Species: Danio rerio
Database: FishEnrichr library WikiPathways 2018
Set type: genes taking part in a curated pathway

Genes (91):
acvrl1, anapc1, anapc10, ar, atf2, atf3, camk2a, camk2b, camk2b1, cav1, ccnb2, ccnd1, cdc16, cdc23, cdc27, cdk1, cdk2, cdk4, cdkn1a, cops5, ctcf, ctnnb1, cul1a, daxx, ep300a,
erbin, esr1, fnta, fosab, foxg1a, foxh1, foxo1a, foxo3b, foxo4, gipc1, hdac1, hgs, hnf4a, hoxd9a, hspa8, jun, junba, jund, kpnb1, map2k6, map3k7, mapk14a, mapk8a, mef2cb, pard3ab,
pias2, pik3r1, ppp2r2ab, prkar2aa, prkcbb, prkcda, rb1, rbl1, rbx1, sdc2, si:ch211-204c21.1, smad2, smad3b, smad6b, smad7, smurf1, smurf2, snip1, snw1, snx1a, snx4, snx6, sp1, sparc, stk11,
tab1, tfdp2, tgfb2, tgfb3, tgfbr1b, tgfbr2b, tgif1, tp53, tp73, trap1, ube2d2, ube2d2l, vdrb, zeb1b, zeb2a, zfyve9a
